BHLHE22 (basic helix-loop-helix family member e22)
Homo sapiens, ChEA3 tissue library, retina

Content: genes co-expressed with the factor in samples of this tissue

Co-expressed genes (300):
GPM6A EPC2 CXXC4 LHX9 KMT5B SORCS1 CSRNP3 SENP7 SOX2 TOP2B LGR4 CREB1 C2CD5 MEIS1 SF3B1 NCAM1 PTPRZ1 NEUROG2 ZFP62 MAGI1 THSD7A HECTD2 DPY19L2 MAB21L1 ADGRL2
CREBZF FBXW7 MATR3 PTPRD PTPRO DENND11 AIF1L ZNF84 ZNF354C SSBP2 ZNF608 MOB3B PAN3 TIA1 ASCL1 STOX2 NWD2 ARHGEF26 PURG SRGAP3 GTF2IRD2B MAPK8 SOX4 GRIA4 ZNF704
USP47 HEYL NRCAM ZNF662 TMTC2 NR2E1 CLASP2 PHIP ZNF117 MSL2 SLC25A27 STON1 GTF2I TTC21B ZNF454 UBXN7 EPM2AIP1 PNISR RFX3 LRRN3 DMTF1 ZBTB10 TRIM71 CLK1 ADGRB3
PGAP1 SYT6 RORB MTERF2 DACH1 ZDHHC17 MYB CCDC88A C9orf72 JAKMIP2 P2RY1 MPPED2 OGA PLPPR1 DCLK2 AGO4 LRRTM3 ZNF385D ZNF596 RNF144A ILDR2 YTHDC1 CRACD TRIM24 NAA16
KLF12 BACH2 FAM184A MARCKS EPC1 CELF2 PAX6 GLCCI1 NSD3 TFDP2 NKTR RIPOR2 TTC14 RP11-480N24.4 KIDINS220 TRIM33 RP3-403A15.5 PDIK1L TRDMT1 SCN3A KIT NEUROD4 PROKR1 FAM184B C11orf87
GRIP1 RPL12P30 MED13L SAMTOR CPSF6 ZKSCAN7 ZNF248 CASD1 EFCAB7 CCNT2 ANGPTL1 PRDM13 TMTC4 WDR19 NR2C2 ZNF300 ZSWIM5 LSM11 RNPC3 FUT9 SEMA6A UBN2 TRMT13 CCDC14 SNRPGP10
HNRNPDL PLXNC1 CLVS1 GRIN3A LZTFL1 SULT1C4 KCNMB4 GLI3 ZEB2 CUX2 CCNG2 B3GALT2 NR2C1 HNRNPH1 NSG2 KLHL7 CNOT2 CAMK4 CHD7 ZBED5 DLL1 TNKS MLLT10 CTD-2195M15.1 SECISBP2
MTERF4 MAP3K7 ZBTB18 ARHGAP21 RSPO2 ACVR2A ADGRL3 ADAM22 PPIEL LRRTM2 CADM3 RBM5 CGGBP1 SLC4A8 POU3F2 ADGRA1 ATF7IP NES BCLAF1 RCOR3 RNF38 CCDC39 RP11-3B12.4 UBR5 CASTOR3P
CLK4 SCYL3 FUBP1 ZNF292 CNTRL RP11-488L18.6 SFPQ CARF PTPRG PCM1 RP11-213G2.5 WDR48 SCN2A PPM1L U2SURP GRIA2 CNOT6L SNAPC3 KAT6B C2orf68 KIAA0408 SORCS2 RGS8 RBBP4 TRIM52
SMARCAD1 VASH2 ARMC8 CEP41 ZC3H12C ZNF502 SREK1 SLCO5A1 PCDHB15 ZNF22 CDH12P2 NBEA AGAP4 ZNF3 RIMS3 SRRM4 TRIM9 EMSY ZNF660 PBX1 REV1 GTF2IP1 KIF5C P2RY12 STAG1
TTLL7 PHF20L1 TRIM67 KMT2E RIMBP2 FAM117B ZNF197 C3orf70 RNF146 NREP DCAF17 RSF1 ERV3-1 LRRC3B BBIP1 RSBN1 PCF11 PCGF3 TUT4 PDE7A RALYL NPY1R RSRC2 FRYL SESTD1
USPL1 EPHB2 N4BP2 POGZ PRDM1 KDR ZNF300P1 ANKRD10 ZFP37 FAM76B TRIB2 POU2F1 MEGF10 CRB1 FZD3 PTMA CNOT6 QTMAN TOX CRBN EPHA5 BCHE SATB1 TDRD6 ANKRD20A2P
